# ribitol 2-dehydrogenase (NAD+) activity

Organism: Homo sapiens
Source: Gene Ontology annotations
Aspect: molecular function
Evidence codes: EXP inferred from experiment; IEA electronic annotation

Catalysis of the reaction: D-ribitol + NAD+ = D-ribulose + H+ + NADH.

Genes annotated directly (1):
- SORD (sorbitol dehydrogenase): enables, EXP PMID:3365415; IEA

Identifier: GO:0050255
Parent terms: is a oxidoreductase activity, acting on the CH-OH group of donors, NAD or NADP as acceptor
